Organism: Mus musculus
Source: Mouse Genome Informatics, Mammalian Phenotype annotations of single-gene genotypes

Genes whose perturbation gives this phenotype (1):
- Neb (nebulin): Neb<tm1Slbt>/Neb<tm1Slbt> PMID:16902413

Phenotype: abnormal H zone morphology
any structural anomaly of the relatively pale zone traversing the center of the A band of a sarcomere, visible in relaxed muscle fibers; it consists of the central portion of thick (myosin) filaments that are not overlapped by thin (actin) filaments; within the H zone is a thin dark M line, the attachment site for the thick filaments in the center of the sarcomere
Identifier: MP:0030568
Synonyms: abnormal H-zone morphology
Parent terms: is a abnormal A band morphology
